Gene list: ASCORBIC ACID
Species: Homo sapiens
Database: Harmonizome dataset DGIdb Drug Targets 2026
Link: https://dgidb.org/results?searchType=drug&searchTerms=ASCORBIC ACID
Set type: drug
Association: protein-drug associations by data aggregation and curation
Measurement: association by data aggregation

Genes (25):
SP7, ARSB, SLC23A2, SLC23A1, PLOD1, DCN, LPO, TXNRD1, CHUK, COL18A1, GJA1, PLA2G2A, E2F1, UGT1A9, GFAP, AQP1, HSPB1, DDIT3, HSPA4, CYP19A1, G6PD, PRL, CDK4, AGTR1, NFE2L2
